# hyperprolinemia type 2

Organism: Mus musculus
Source: Rat Genome Database disease ontology annotations
Evidence codes: IAGP association of genotype and phenotype; ISO sequence orthology

A hyperprolinemia that has material basis in homozygous or compound heterozygous mutation in the pyrroline-5-carboxylate dehydrogenase gene on chromosome 1p36.

Genes annotated directly (1):
- Aldh4a1 (aldehyde dehydrogenase 4 family, member A1): IAGP from MouseDO; ISO from OMIM; ISO from ClinVar PMID:16199547; 1 more

Identifier: DOID:0080543
Synonyms: 1 alpha pyrroline-5-carboxylate dehydrogenase deficiency; 1-pyrroline-5-carboxylate dehydrogenase deficiency; deficiency of pyrroline-5-carboxylate reductase; HPII; hyperprolinemia type II; HYRPRO2
Parent terms: is a autosomal recessive disease; is a hyperprolinemia
